GO term: negative regulation of protein neddylation
Species: Bos taurus
Database: Gene Ontology annotations
Description: Any process that stops, prevents or reduces the frequency, rate or extent of protein neddylation.
Identifier: GO:2000435
Synonyms: negative regulation of RUB1-protein conjugation
Parent terms: is a negative regulation of protein modification by small protein conjugation or removal; is a regulation of protein neddylation
Regulates: negatively regulates protein neddylation
Aspect: biological process
Evidence codes: IEA electronic annotation; ISS sequence or structural similarity

Genes annotated directly (1):
- DCUN1D3 (defective in cullin neddylation 1 domain containing 3): involved in, ISS; IEA
